# NACHT domain binding (GO:0032089)

Organism: Homo sapiens
Source: miEAA, GO Annotations indirect mature

microRNAs (67):
hsa-miR-383-3p, hsa-miR-4684-5p, hsa-miR-3613-3p, hsa-miR-16-5p, hsa-miR-377-5p, hsa-miR-3160-3p, hsa-miR-548c-3p, hsa-miR-593-3p, hsa-miR-3926, hsa-miR-5699-3p, hsa-miR-221-5p, hsa-miR-339-5p, hsa-miR-629-5p, hsa-miR-6086, hsa-miR-224-3p, hsa-miR-555, hsa-miR-6516-5p, hsa-miR-4725-5p, hsa-miR-661, hsa-miR-219a-1-3p, hsa-miR-4695-5p, hsa-miR-375-3p, hsa-miR-1910-3p, hsa-miR-3190-5p, hsa-miR-4786-5p,
hsa-miR-3672, hsa-miR-15a-5p, hsa-miR-6511a-5p, hsa-miR-4635, hsa-miR-4724-5p, hsa-miR-431-5p, hsa-miR-769-5p, hsa-miR-6745, hsa-miR-6079, hsa-miR-6861-5p, hsa-miR-455-3p, hsa-miR-4257, hsa-miR-6499-3p, hsa-miR-4797-5p, hsa-miR-7977, hsa-miR-1827, hsa-miR-4421, hsa-miR-4533, hsa-miR-558, hsa-miR-3612, hsa-miR-10b-5p, hsa-miR-194-5p, hsa-miR-6818-3p, hsa-miR-3202, hsa-miR-3165,
hsa-miR-2467-3p, hsa-miR-363-5p, hsa-miR-548s, hsa-miR-4493, hsa-miR-335-5p, hsa-miR-522-3p, hsa-miR-650, hsa-miR-6732-3p, hsa-miR-8073, hsa-miR-10a-5p, hsa-miR-4487, hsa-miR-6864-3p, hsa-miR-4668-5p, hsa-miR-6895-3p, hsa-miR-4793-5p, hsa-miR-665, hsa-miR-4698
